Organism: Caenorhabditis elegans
Source: WormEnrichr library Coexpression Predicted GO Biological Process 2018
Set type: genes predicted for the term from their co-expression with genes already linked to it

Genes (75):
- W09G3.8 (Immediate early response 3-interacting protein 1)
- aps-2 (AP complex subunit sigma)
- sms-2 (Phosphatidylcholine:ceramide cholinephosphotransferase 2)
- bra-1 (MYND-type domain-containing protein)
- cfim-1 (Cleavage and polyadenylation specificity factor subunit 5)
- rab-14 (Ras-related protein Rab-14)
- arl-8 (ADP-ribosylation factor-like protein 8B)
- blos-1 (Biogenesis of lysosome-related organelles complex 1 subunit 1)
- lsm-1 (U6 snRNA-associated Sm-like protein LSm1)
- mbk-2 (Dual specificity tyrosine-phosphorylation-regulated kinase mbk-2)
- dhfr-1 (Putative dihydrofolate reductase)
- hsb-1 (Heat shock factor-binding protein 1)
- nxt-1 (NTF2-related export protein)
- sro-1 (G-protein coupled receptors family 1 profile domain-containing protein)
- dsbn-1 (Dysbindin protein homolog)
- dhhc-1 (Palmitoyltransferase)
- phip-1 (Sex-regulated protein janus-B)
- ccnk-1 (Cyclin-like domain-containing protein)
- lsm-8 (U6 snRNA-associated Sm-like protein LSm8)
- blos-4 (Biogenesis of lysosome-related organelles complex 1 subunit 4)
- emg-1 (Ribosomal RNA small subunit methyltransferase nep-1)
- spcs-1 (Signal peptidase complex subunit 1)
- memb-1 (Golgi SNAP receptor complex member 2 homolog memb-1)
- vhl-1 (von Hippel-Lindau tumor suppressor homolog)
- cki-2 (Cyclin-dependent kinase inhibitor domain-containing protein)
- gfl-1 (YEATS domain-containing protein)
- Y57G11C.33 (Ras modification protein ERF4)
- K03A1.4 (EF-hand domain-containing protein)
- mps-1 (MiRP K channel accessory Subunit)
- ser-2 (G-protein coupled receptors family 1 profile domain-containing protein;Tyramine receptor Ser-2)
- odr-2 (Homolog of Odr-2 (Two);Protein quiver;Protein sleepless)
- taf-12 (Transcription initiation factor TFIID subunit 12)
- lin-11 (Protein lin-11)
- lgc-57 (Glycine receptor subunit beta-type 4)
- snt-3 (C2 domain-containing protein)
- blos-2 (Biogenesis of lysosome-related organelles complex 1 subunit 2)
- ubc-16 (Ubiquitin-conjugating enzyme E2 W)
- ags-3 (Activator of G protein signaling;TPR_REGION domain-containing protein;Tetratricopeptide repeat protein 28)
- cfap-20 (Cilia- and flagella-associated protein 20)
- cks-1 (Cyclin-dependent kinases regulatory subunit)
- mvb-12 (Multivesicular body subunit 12A)
- mif-3 (MIF-like protein mif-3)
- sorf-1 (Suppressor of organelle fusion 1)
- daf-19 (RFX-like transcription factor daf-19)
- flwr-1 (Calcium channel flower)
- emc-6 (ER membrane protein complex subunit 6)
- atg-5 (Autophagy-related protein 5)
- cmk-1 (Calcium/calmodulin-dependent protein kinase type 1)
- elof-1 (Transcription elongation factor 1 homolog)
- F25G6.8 (Signal recognition particle 14 kDa protein)
- dlc-1 (Dynein light chain 1, cytoplasmic)
- rabr-1 (RAB family)
- C09G1.4 (uncharacterized protein)
- E02A10.3 (EF-hand domain-containing protein)
- ast-1 (Transcription factor ast-1)
- rgs-3 (RGS domain-containing protein;Regulator of G-protein signaling rgs-3)
- madf-2 (MADF domain-containing protein)
- irk-1 (Inward rectifier potassium channel irk-1)
- twk-23 (Potassium channel domain-containing protein)
- cic-1 (Cyclin-C)
- snpn-1 (SNAPIN protein homolog)
- taf-10 (Transcription initiation factor TFIID subunit 10)
- sam-4 (BLOC-1-related complex subunit 5)
- skr-1 (Skp1-related protein)
- dpy-30 (Dosage compensation protein dpy-30)
- arf-1 (ADP-ribosylation factor 1-like 2)
- unc-4 (Homeobox protein unc-4)
- rab-8 (Ras-related protein Rab-8A)
- pigu-1 (GPI transamidase component GAB1)
- lgg-2 (Protein lgg;Protein lgg-2)
- srh-271 (Serpentine Receptor, class H)
- mrg-1 (Mortality factor related protein 1)
- unc-30 (Homeobox domain-containing protein;Homeobox protein unc-30)
- mig-2 (Ras-related C3 botulinum toxin substrate 1;Signal recognition particle protein)
- bath-43

Gene set: regulation of neurotransmitter receptor activity (GO:0099601)
